Gene list: CASK-AS1
Species: Homo sapiens
Database: Enrichr library lncHUB lncRNA Co-Expression
Set type: genes whose expression correlates most with the named gene across public RNA-seq samples
Resource: https://amp.pharm.mssm.edu/lnchub/

Genes (100):
- ABCE1 (ATP binding cassette subfamily E member 1)
- ABHD17C (abhydrolase domain containing 17C, depalmitoylase)
- ABI1 (abl interactor 1)
- AMMECR1 (AMMECR nuclear protein 1)
- ARL5B (ARF like GTPase 5B)
- ATP10B (ATPase phospholipid transporting 10B (putative))
- AURKA (aurora kinase A)
- AVL9 (AVL9 cell migration associated)
- BORA (BORA aurora kinase A activator)
- BRCC3 (BRCA1/BRCA2-containing complex subunit 3)
- C1GALT1 (core 1 synthase, glycoprotein-N-acetylgalactosamine 3-beta-galactosyltransferase 1)
- C2orf69 (chromosome 2 open reading frame 69)
- CARMIL1 (capping protein regulator and myosin 1 linker 1)
- CASK (calcium/calmodulin dependent serine protein kinase)
- CDH17 (cadherin 17)
- CDK8 (cyclin dependent kinase 8)
- CENPE (centromere protein E)
- CENPI (centromere protein I)
- CEP55 (centrosomal protein 55)
- CHAC2 (ChaC glutathione specific gamma-glutamylcyclotransferase 2)
- CKAP2 (cytoskeleton associated protein 2)
- CYP2S1 (cytochrome P450 family 2 subfamily S member 1)
- DBF4 (DBF4-CDC7 kinase regulatory subunit)
- DDX18 (DEAD-box helicase 18)
- DDX21 (DExD-box helicase 21)
- DPM1 (dolichyl-phosphate mannosyltransferase subunit 1, catalytic)
- ECT2 (epithelial cell transforming 2)
- EIF1AX (eukaryotic translation initiation factor 1A X-linked)
- EIF3J (eukaryotic translation initiation factor 3 subunit J)
- EPS8L3 (EPS8 signaling adaptor L3)
- ESCO2 (establishment of sister chromatid cohesion N-acetyltransferase 2)
- ESF1 (ESF1 nucleolar pre-rRNA processing protein)
- FAM120A (family with sequence similarity 120 member A)
- FERMT1 (FERM domain containing kindlin 1)
- FSAF1 (40S small subunit processome assembly factor 1)
- FUT2 (fucosyltransferase 2 (H blood group))
- GAN (gigaxonin)
- GPSM2 (G protein signaling modulator 2)
- GPX2 (glutathione peroxidase 2)
- HNF4G (hepatocyte nuclear factor 4 gamma)
- INAVA (innate immunity activator)
- IPMK (inositol polyphosphate multikinase)
- KIF18A (kinesin family member 18A)
- KIF20B (kinesin family member 20B)
- KIF5B (kinesin family member 5B)
- KLF3 (KLF transcription factor 3)
- KLF5 (KLF transcription factor 5)
- KPNA3 (karyopherin subunit alpha 3)
- KPNA4 (karyopherin subunit alpha 4)
- LHFPL5 (LHFPL tetraspan subfamily member 5)
- LIN9 (lin-9 DREAM MuvB core complex component)
- LRRC58 (leucine rich repeat containing 58)
- MAD2L1 (mitotic arrest deficient 2 like 1)
- MCU (mitochondrial calcium uniporter)
- MED14 (mediator complex subunit 14)
- MUC13 (mucin 13, cell surface associated)
- NAA15 (N-alpha-acetyltransferase 15, NatA auxiliary subunit)
- NANP (N-acetylneuraminic acid phosphatase)
- NCOA6 (nuclear receptor coactivator 6)
- NDFIP2 (Nedd4 family interacting protein 2)
- NRARP (NOTCH regulated ankyrin repeat protein)
- OPA1 (OPA1 mitochondrial dynamin like GTPase)
- PATL1 (PAT1 homolog 1, processing body mRNA decay factor)
- PDSS1 (decaprenyl diphosphate synthase subunit 1)
- PLP2 (proteolipid protein 2)
- PLS1 (plastin 1)
- POF1B (POF1B actin binding protein)
- PRELID3B (PRELI domain containing 3B)
- PRMT3 (protein arginine methyltransferase 3)
- PROSER1 (proline and serine rich 1)
- PRPF40A (pre-mRNA processing factor 40A)
- PTBP3 (polypyrimidine tract binding protein 3)
- RAB10 (RAB10, member RAS oncogene family)
- RAB22A (RAB22A, member RAS oncogene family)
- RAC1 (Rac family small GTPase 1)
- RBM41 (RNA binding motif protein 41)
- RNF6 (ring finger protein 6)
- RP2 (RP2 activator of ARL3 GTPase)
- SACK1H (scaffolding CK1 anchoring protein H)
- SCML1 (Scm polycomb group protein like 1)
- SCYL2 (SCY1 like pseudokinase 2)
- SELENOI (selenoprotein I)
- SLC25A43 (solute carrier family 25 member 43)
- SLC35A3 (solute carrier family 35 member A3)
- SOX9 (SRY-box transcription factor 9)
- SRPK1 (SRSF protein kinase 1)
- STRN (striatin)
- TAF4 (TATA-box binding protein associated factor 4)
- TNFRSF11A (TNF receptor superfamily member 11a)
- TOP1 (DNA topoisomerase I)
- TSPAN8 (tetraspanin 8)
- TWF1 (twinfilin actin binding protein 1)
- UBE2D1 (ubiquitin conjugating enzyme E2 D1)
- USP37 (ubiquitin specific peptidase 37)
- VIL1 (villin 1)
- VTA1 (vesicle trafficking 1)
- XK (X-linked Kx blood group antigen, Kell and VPS13A binding protein)
- YWHAB (tyrosine 3-monooxygenase/tryptophan 5-monooxygenase activation protein beta)
- YWHAZ (tyrosine 3-monooxygenase/tryptophan 5-monooxygenase activation protein zeta)
- ZDHHC20 (zDHHC palmitoyltransferase 20)
